Organism: Rattus norvegicus
Source: Alliance of Genome Resources disease annotations
Evidence codes: IEA electronic annotation

Associated genes (1):
- Dnai2 (dynein, axonemal, intermediate chain 2): implicated via orthology, IEA based on DNAI2 (Hsa)

Disease: primary ciliary dyskinesia 9
A primary ciliary dyskinesia that is characterized by autosomal recessive inheritance with outer dynein arm defect, neonatal respiratory distress, sinusitis, otitis, bronchiectasis, and variable occurence of laterality defects and has material basis in homozygous mutation in the DNAI2 gene on chromosome 17q25.
Identifier: DOID:0110622
Synonyms: CILD9; DNAI2-RELATED CONDITION; primary ciliary dyskinesia 9, with or without situs inversus
Parent terms: is a primary ciliary dyskinesia
